# D-glucose:sodium symporter activity

Organism: Rattus norvegicus
Source: Gene Ontology annotations
Aspect: molecular function
Evidence codes: IBA biological aspect of ancestor; IDA direct assay; IEA electronic annotation; ISO sequence orthology; ISS sequence or structural similarity; TAS traceable author statement

Enables the transfer of a solute or solutes from one side of a membrane to the other according to the reaction: D-glucose(out) + Na+(out) = D-glucose(in) + Na+(in).

Genes annotated directly (6):
- Naglt1 (Na+ dependent glucose transporter 1): enables, IDA PMID:12590146
- Slc5a1 (solute carrier family 5 member 1): enables, TAS PMID:11831390; IDA PMID:15829715; IBA; ISO
- Slc5a11 (solute carrier family 5 member 11): enables, ISS
- Slc5a2 (solute carrier family 5 member 2): enables, IDA PMID:14506074; IDA PMID:7493971; IBA; ISO
- Slc5a3 (solute carrier family 5 member 3): enables, IEA; ISO
- Slc5a4 (solute carrier family 5 member 4): enables, ISO

Shown not to apply (1):
- Slc5a4 : enables, ISO

Further genes annotated to more specific terms (1):
- Slc5a4b (solute carrier family 5 (neutral amino acid transporters, system A), member 4b)

Identifier: GO:0005412
Synonyms: glucose:sodium symporter activity; sodium/glucose symporter activity
Parent terms: is a carbohydrate:monoatomic cation symporter activity; is a solute:sodium symporter activity; is a D-glucose transmembrane transporter activity
Child terms with annotated genes: low-affinity D-glucose:sodium symporter activity (2)
